Organism: Mus musculus
Source: Mouse Genome Informatics, Mammalian Phenotype annotations of single-gene genotypes

Genes whose perturbation gives this phenotype (28):
- Kctd12 (potassium channel tetramerisation domain containing 12): Kctd12<tm1.1Bet>/Kctd12<tm1.1Bet> PMID:25689571
- Emd (emerin): Emd<em1(IMPC)Kmpc>/Emd<em1(IMPC)Kmpc>
- Tent5a (terminal nucleotidyltransferase 5A): Tent5a<em1(IMPC)Ccpcz>/Tent5a<em1(IMPC)Ccpcz>
- Sla2 (Src-like-adaptor 2): Sla2<em1(IMPC)Ccpcz>/Sla2<em1(IMPC)Ccpcz>
- St6gal2 (beta galactoside alpha 2,6 sialyltransferase 2): St6gal2<em1(IMPC)H>/St6gal2<em1(IMPC)H>
- Cdh2 (cadherin 2): Cdh2<tm1.1Ayki>/Cdh2<tm1.1Ayki> PMID:33494786
- Comt (catechol-O-methyltransferase): Comt<tm2(COMT)Xzho>/Comt<tm2(COMT)Xzho> PMID:24509724
- Gabra2 (gamma-aminobutyric acid type A receptor subunit alpha 2): Gabra2<tm1.1Geh>/Gabra2<tm1.1Geh> PMID:20807777
- Spire1 (spire type actin nucleation factor 1): Spire1<Gt(OST416113)Lex>/Spire1<Gt(OST416113)Lex> PMID:24345451
- Slitrk4 (SLIT and NTRK-like family, member 4): Slitrk4<tm1.1Jaru>/Y PMID:38736483
- Arid1b (AT-rich interaction domain 1B): Arid1b<em1Iha>/Arid1b<+> PMID:28867767
- Shank3 (SH3 and multiple ankyrin repeat domains 3): Shank3<tm2.1Bux>/Shank3<tm2.1Bux> PMID:30302388
- Lrrtm1 (leucine rich repeat transmembrane neuronal 1): Lrrtm1<tm1.1Jaru>/Lrrtm1<tm1.1Jaru> PMID:21818371
- Rmrp (RNA component of mitochondrial RNAase P): Rmrp<em1(IMPC)Ccpcz>/Rmrp<+>
- Gabra5 (gamma-aminobutyric acid type A receptor subunit alpha 5): Gabra5<tm1.1Uru>/Gabra5<tm1.1Uru> PMID:12084936
- Btbd9 (BTB domain containing 9): Btbd9<Gt(RRE078)Byg>/Btbd9<Gt(RRE078)Byg> PMID:22536397
- Tmem132e (transmembrane protein 132E): Tmem132e<em1(IMPC)Kmpc>/Tmem132e<+>
- Cyfip1 (cytoplasmic FMR1 interacting protein 1): Cyfip1<tm1Yhj>/Cyfip1<+> PMID:26474913
- Tasor (transcription activation suppressor): Tasor<em1(IMPC)Ccpcz>/Tasor<+>
- Pald1 (phosphatase domain containing, paladin 1): Pald1<em1(IMPC)Kmpc>/Pald1<em1(IMPC)Kmpc>
- Nufip1 (nuclear FMR1 interacting protein 1): Nufip1<em1(IMPC)Mbp>/Nufip1<+>
- Dtnbp1 (dystrobrevin binding protein 1): Dtnbp1<sdy>/Dtnbp1<sdy> PMID:18984010
- Cul4a (cullin 4A): Cul4a<tm1b(EUCOMM)Hmgu>/Cul4a<tm1b(EUCOMM)Hmgu>
- Cacna1c (calcium channel, voltage-dependent, L type, alpha 1C subunit): Cacna1c<tm2Itl>/Cacna1c<+> PMID:21878566
- Caskin1 (CASK interacting protein 1): Caskin1<tm1.1Tayk>/Caskin1<tm1.1Tayk> PMID:30359304
- Tulp4 (TUB like protein 4): Tulp4<em1(IMPC)Mbp>/Tulp4<+>
- Ubqln4 (ubiquilin 4): Ubqln4<em1(IMPC)Mbp>/Ubqln4<em1(IMPC)Mbp>
- Nsg2 (neuron specific gene family member 2): Nsg2<em1(IMPC)Kmpc>/Nsg2<em1(IMPC)Kmpc>

Phenotype: enhanced cued conditioning behavior
increase in the ability of an animal to learn and remember an association between an aversive experience (the unconditioned stimulus (US), usually a shock) and a neutral stimulus (the conditioned stimulus (CS), usually an auditory cue or light flash)
Identifier: MP:0009455
Synonyms: enhanced cued conditioning behaviour; enhanced cued fear conditioning; increased cued conditioning behavior
Parent terms: is a abnormal cued conditioning behavior; is a enhanced conditioning behavior
